Curated Gene Ontology annotations of one organism
Evidence codes: ISS sequence or structural similarity

mitochondrial electron transport, NADH to ubiquinone (biological process, GO:0006120)
- MT-ND1 (NADH-ubiquinone oxidoreductase chain 1): involved in, ISS

mitochondrial respiratory chain complex I assembly (biological process, GO:0032981)
- MT-ND1: involved in, ISS

mitochondrial inner membrane (cellular component, GO:0005743)
- MT-ND1: located in, ISS

NADH dehydrogenase (ubiquinone) activity (molecular function, GO:0008137)
- MT-ND1: enables, ISS

Organism: Zaedyus pichiy
